creg1
Homo sapiens, Harmonizome dataset GeneRIF Biological Term Annotations

cellular repressor of E1A-stimulated genes 1. The adenovirus E1A protein both activates and represses gene expression to promote cellular proliferation and inhibit differentiation. The protein encoded by this gene antagonizes transcriptional activation and cellular transformation by E1A. This protein shares limited sequence similarity with E1A and binds both the general transcription factor TBP and the tumor suppressor pRb in vitro. This gene may contribute to the transcriptional control of cell growth and differentiation. [provided by RefSeq, Jul 2008] (NCBI Entrez Gene Database, 8804)

Set type: biological term
Association: gene-biological term associations from literature-supported statements describing functions of genes
Measurement: association by literature curation

Genes (2):
CDKN2A, CREG1
